Organism: Xenopus tropicalis
Source: Gene Ontology annotations
Aspect: biological process
Evidence codes: IBA biological aspect of ancestor; IEA electronic annotation

Genes annotated directly (1):
- LOC100493823: involved in, IBA

Genes annotated directly: acts upstream of or within, IEA (7):
pgam1, pgam2, pfkm, bpgm, eno4, hkdc1l, pfkp

Genes annotated directly: acts upstream of or within, IEA | involved in, IBA (16):
- tpi1 (triosephosphate isomerase 1)
- pgk1 (phosphoglycerate kinase 1)
- aldoa (aldolase, fructose-bisphosphate A)
- hk1 (hexokinase 1)
- eno3 (enolase 3 (beta, muscle))
- gck (glucokinase (hexokinase 4))
- pklr (pyruvate kinase L/R)
- aldoc (aldolase, fructose-bisphosphate C)
- hk3 (hexokinase 3)
- eno1 (enolase 1)
- hkdc1 (hexokinase domain containing 1)
- gpi (glucose-6-phosphate isomerase)
- pkm (pyruvate kinase M1/2)
- aldob (aldolase, fructose-bisphosphate B)
- LOC100492955 (hexokinase-2)
- gapdh (glyceraldehyde-3-phosphate dehydrogenase)

GO term: glycolytic process
The chemical reactions and pathways resulting in the breakdown of a carbohydrate into pyruvate, with the concomitant production of a small amount of ATP and the reduction of NAD(P) to NAD(P)H. Glycolysis begins with the metabolism of a carbohydrate to generate products that can enter the pathway and ends with the production of pyruvate. Pyruvate may be converted to acetyl-coenzyme A, ethanol, lactate, or other small molecules.
Identifier: GO:0006096
Parent terms: is a pyruvate metabolic process; is a generation of precursor metabolites and energy; is a carbohydrate catabolic process; is a pyridine nucleotide catabolic process; is a ADP catabolic process; is a ATP metabolic process; is a nicotinamide nucleotide metabolic process; part of aerobic respiration
Child terms with annotated genes: glycolytic process through fructose-6-phosphate (4)
